GO term: translational elongation
Species: Gallus gallus
Database: Gene Ontology annotations
Description: The successive addition of amino acid residues to a nascent polypeptide chain during protein biosynthesis.
Identifier: GO:0006414
Synonyms: translation elongation
Parent terms: is a macromolecule biosynthetic process; part of translation
Child terms with annotated genes: cytoplasmic translational elongation (32); translational readthrough (6); mitochondrial translational elongation (6)
Aspect: biological process
Evidence codes: IBA biological aspect of ancestor; IEA electronic annotation; ISS sequence or structural similarity

Genes annotated directly (5):
- EEF1A1 (eukaryotic translation elongation factor 1 alpha 1): involved in, IEA; ISS; IBA
- EEF2 (eukaryotic translation elongation factor 2): involved in, ISS; IBA
- GTPBP1 (GTP binding protein 1): involved in, IBA
- GTPBP2 (GTP binding protein 2): involved in, IBA
- TUFM (mitochondrial translation elongation factor Tu): involved in, ISS; IEA

Genes annotated directly: involved in, IEA (4):
A0A8V1A944 RPLP1 GFM1 RPLP2

Genes annotated directly: involved in, IEA; IBA (7):
A0A8V0X0T8, A0A8V0X4V2, EEF1A2, EEF1B2, EEF1D, EIF5A, EIF5A2

Further genes annotated to more specific terms (38):
ABCE1 ANKZF1 ASCC2 ASCC3 CDK5RAP3 DDRGK1 EEFSEC EIF4E2 GCN1 GIGYF2 KLHDC10 LTN1 MRPL44 MRPL58 MTRES1 MTRFR NEMF PELO RACK1 RCHY1 RNF14 RNF25 SARS1 SAYSD1 SECISBP2
SECISBP2L SEPSECS SKIV2L TCF25 TRIP4 TRNAU1AP TRNT1 TTC37 UFL1 UFSP2 USP10 WDR61 ZNF598
